Disease: learning disability
Species: Homo sapiens
Database: Alliance of Genome Resources disease annotations
Description: A specific developmental disorder that involves difficulty in scholastic skills such as reading, writing, spelling, reasoning, recalling and/or organizing information resulting from the brain's inability to receive and process information.
Identifier: DOID:8927
Synonyms: academic skill disorder; adult learning disorder; adult learning disorders; Developmental Academic Disorder; Developmental Academic Disorders; Developmental Disorders of Scholastic Skills
Parent terms: is a specific developmental disorder; is a communication disorder; is a Neurodevelopmental Disorders
Child terms with annotated genes: Riddle syndrome (1); reading disorder (10); Epilepsy, X-linked, with or without impaired intellectual development and dysmorphic features (1)
Evidence codes: IAGP association of genotype and phenotype; IDA direct assay; IEA electronic annotation

Associated genes (4):
- ELAVL4 (ELAV like RNA binding protein 4): marker via orthology, IEA based on Elavl4 (Rno)
- IL1RN (interleukin 1 receptor antagonist): implicated, IDA PMID:10751560
- IKBKG (inhibitor of nuclear factor kappa B kinase regulatory subunit gamma): implicated, IAGP PMID:24489960
- MEIS2 (Meis homeobox 2): implicated, IAGP PMID:24678003

Further genes annotated to more specific terms (12):
CNTNAP2 DCDC2 DCLK1 DCLK2 DCX DNAAF4 DRD4 FOXP2 ORAI1 RNF168 STIM1 SYN1
